# comma-shaped body morphogenesis (GO:0072049)

Organism: Mus musculus
Source: miEAA, GO Annotations indirect mature

microRNAs (9):
- mmu-miR-146a-5p
- mmu-miR-149-5p
- mmu-miR-1a-3p
- mmu-miR-219a-5p
- mmu-miR-23b-3p
- mmu-miR-30e-5p
- mmu-miR-451a
- mmu-miR-7b-5p
- mmu-miR-9-5p
